# rco-miR399e

Organism: Mus musculus
Source: DIANA-TarBase v9

Targets supported by HITS-CLIP (1):
- Nelfb (negative elongation factor complex member B)
